Organism: Homo sapiens
Source: Harmonizome dataset GO Molecular Function Annotations 2015
Set type: molecular function

Genes (7):
ESRRG, RARA, RARB, RARG, RXRA, RXRB, RXRG

Gene list: retinoic acid receptor activity
Combining with retinoic acid and transmitting the signal to the transcriptional machinery by interacting selectively and non-covalently with a specific DNA sequence in order to modulate transcription by RNA polymerase II. Retinoic acid is one of the forms of vitamin A. (Gene Ontology, GO_0003708)
Link: http://amigo.geneontology.org/amigo/term/GO:0003708
